Compound: PD180952
Species: Homo sapiens
Database: Probes & Drugs

Targets (7):
- CYP2A6 (cytochrome P450 family 2 subfamily A member 6): biochemical pActivity 5.95
- CYP2B6 (cytochrome P450 family 2 subfamily B member 6): biochemical pActivity 4.18
- CYP2C19 (cytochrome P450 family 2 subfamily C member 19): biochemical pActivity 5.0
- CYP2C9 (cytochrome P450 family 2 subfamily C member 9): biochemical pActivity 4.7
- CYP2D6 (cytochrome P450 family 2 subfamily D member 6 (gene/pseudogene)): biochemical pActivity 4.19
- CYP2E1 (cytochrome P450 family 2 subfamily E member 1): biochemical pActivity 5.96
- CYP3A4 (cytochrome P450 family 3 subfamily A member 4): biochemical pActivity 4.98
